Gene set: clathrin-sculpted vesicle
Species: Homo sapiens
Database: Harmonizome dataset COMPARTMENTS Curated Protein Localization Evidence Scores
Description: A clathrin-sculpted lipid bilayer membrane-enclosed vesicle after clathrin release. (Gene Ontology, GO_0060198)
Set type: cellular component
Association: protein-cellular component associations by integrating evidence from manual literature curation
Measurement: association by literature curation

Genes (12):
SLC18A3 DNAJC5 RAB3A VAMP2 GAD2 GAD1 SLC32A1 SYT1 SLC17A7 SLC18A1 SLC18A2 HSPA8
